Organism: Homo sapiens
Source: Enrichr library ARCHS4 Cell-lines
Set type: genes most highly and specifically expressed in a cell line or tissue across uniformly processed public RNA-seq samples
Resource: http://amp.pharm.mssm.edu/archs4

Genes (2395):
MLANA, KRT6B, ATOX1, JPH1, ENPP7P6, ZNF723, KRT75, SPATA20P1, UNC93B2, DUSP15, CPXM1, RNASE1, ITGB7, DIP2C, CPNE5, IFI27, BNIP3P17, GRID2, CARMIL2, SERPINH1, CDR1, GALNT5, SLC6A18, TREX1, TRIM16,
STARD3, PCDHGB1, SACK1H, VN1R93P, NKD2, IQANK1, EGR1, CAPSL, B3GAT1, TMEM278, AKAP6, PMP22, IL12RB2, PROM2, INTS5, ARPP21, MFSD12, MST1R, TRIOBP, TNS3, RAG2, RETNLB, NPAS2, SHROOM2, PTGS2,
BSPRY, SIRPA, MSLNL, G6PC3, KCNN4, ITGB2, RAB38, CD177, KRT17P7, FLG, PTGIS, TLNRD1, OVCH1, CTSZ, EXTL1, RARG, GJA1, ZP4, DLX2, HSF1, GIMAP5, MUC2, BMS1P9, IRX2, CALML3,
LCE5A, FMN1, CTAG2, HCG22, GLI3, TMCC3, COL4A6, PTK7, POU3F2, SLC37A1, PCDHGA12, SYT13, EIF4G1, VSIG1, OTUB1, ZNF385D, SGK2, HSPA8P20, BBOX1, FAM9A, HSD3BP5, HSD3B2, P2RX1, SARDH, DIPK1C,
LAT, GPR174, IRAG2, CSN2, ARMCX7P, VTI1BP1, CYP7B1, LIPM, TMEM200C, MYO18B, RASSF6, RPL7P45, THEM6, EEF1DP5, PLAT, EPHB6, LHFPL1, TK1, ADAMTS17, DDR1, CTNNB1, RPTOR, IPCEF1, PSPHP1, ALDH1A1,
TMEM160, ERBB3, SLC15A3, FGFBP1, FAT3, TINAGL1, KRT19, DHRS9, PCDHB8, H1-9P, RIMBP2, TUBB7P, PDLIM1P1, GATA3, CHRM3, ZFY, MCC, FBXW10B, CXCR5, RAET1L, CGN, GPR87, UROC1, TRPC5OS, GPR143,
CRACDL, OR2AE1, KNDC1, ERN2, SPINK7, IL1RAPL2, ITGA6, LRRN1, MAGEA12, ARHGAP15, MROH3P, OR13C5, SALL4P1, NRAP, PCSK1N, REG4, HKDC1, CCDC140, LYPD1, EYA2, PIK3C2B, DCT, PTPRU, RTN4R, C1QTNF3,
LRFN3, CADM3, KRT16, SH2D7, FBXO32, SLC43A3, TRBV13, SLC16A3, DAB2IP, FGFBP2, CD151, COL5A2, CBX3P7, BIK, CD1C, PTPRD, GSX1, DCAF8L2, ENO1P4, UBASH3A, KLHL29, MYO5A, AKR1D1P1, IGHV3-37, ACKR1,
S100P, ALPG, HMG20B, IGSF22, RAC2, TMSB4Y, SLPI, KRT84, NOL4L, CLK3P2, ARSDP1, MMP7, LGALS4, TRBV12-5, ADGRE5, LTO1P1, VWA2, RPTN, SLC27A1, SOX21, PITPNM2, PIR, PCDHA2, TUBB2A, VAMP5,
GBP3, TMEM54, TRBV9, JAML, DEFB126, GJA3, KRABD1, PRB2, HOXD3, CEACAM6, RAB43P1, PCDHB12, OR7E47P, SUSD2, MYO5BP2, VN1R84P, DGKI, SEMA6B, INAVA, IGBP1P4, FGD3, ITGB3, AGMO, SV2A, SPRY1,
SPRY2, BARX2, PGBD4P3, GYPC, SPDYE12, GPR150, SLFN11, IGLV1-51, TAF9BP2, GSTM1, SPSB1, VSX2, DRD1, PDLIM1P4, MUC1, CD2, LDLRAD4, ARPC1A, NTM, PARVG, PSD4, CMAHP, KCNG2, TRBV29-1, LGALS7B,
TMEM47, CHRNA6, ARPC1B, SLFN13, TNK2, COTL1, IGKV1OR-2, ABCG1, TBX22, GLT1D1, CD53, MSLN, AGPAT2, PCDHB5, PRSS45P, CAPN8, IGKV1-33, MMP14, WFDC2, XKRX, MANEAL, CPA2, SCNN1A, SLC2A1, OTOP1,
ETS1, ACTG1P22, PROKR1, TMPRSS13, PDZD4, FEZ1, HES5, SCGB1C1, ACTB, MMP20, S100A1, PEPD, EFNB2, BHLHE22, RPLP0P1, CCNJL, SLC18A1, ZNF185, AMOT, DLX1, BEND5, VGLL1, BYSL, CDC42BPG, SERPINB2,
ZNF560, KIAA1549L, CD1B, FABP7, TRGV3, E2F1, ADGRG5, EHF, EPB41L3, ITGB4, PARVB, KANK4, PLAAT3, ZNF488, CD44, PMEL, VEGFC, LY75-CD302, KRT4, GABRB2, PI15, XPNPEP2, LHFPL7, CNTNAP3, NIBAN1,
RPLP0, MT3, PCDHGA7, SHISA3, HTR3A, MAGEE2, HMGB3P5, LGALS9, LCP1, TRPM1, KRT32, KCNA3, KCND2, FAM78B, RAB3A, FRMD8, EIF5AP4, PLEC, TAFA3, ATP10B, CEACAMP11, CHRNA3, ADA, GPRASP3P1, WNT7B,
HSD17B14, NCKAP1L, NDUFS5P2, ARHGAP31, KCNA10, RPL28, SYT8, LRRC37A14P, EFNB1, CLUHP10, NR1D1, HLA-B, CCDC3, RASAL1, CGB5, ABCG4, CYP2A6, CYP4F12, CRABP1, PON1, CD28, MISP, FST, CD36, GNAS,
EPHB3, FBN3, ANOS2P, HLA-K, PIGT, ATRNL1, DUSP10, CLSTN1, TCAP, GPR45, ITPR3, CD274, THEM5, HSPB2, CRIP2, ALDH16A1, NPAS4, AWAT1, ADGRF1, ARL5C, POF1B, F8A3, CASQ2, UNC93B1, CCL24,
HDAC1P1, CD1D, IL2RB, PITPNM1, KHDC3L, IL22, CLDN4, LYPD2, SLC6A15, MYH9, SULT1C3, PPL, SLC4A11, LDC1P, ADCYAP1, LAD1, FRMD6, TRPV5, WNK2, BLNK, KISS1, CYGB, CNTNAP3P2, PPAN-P2RY11, DNTT,
MCM5, CLUHP4, RS1, MECOM, NXPH2, ADAP1, CAPN6, STXBP1, LCT, KLK6, KLK1, TXNDC8, SMIM17, GAL3ST2, UGT1A6, ECEL1P3, ENTREP1, IL2RG, NSG1, CD8A, OR4C6, GPX2, DRGX, CNTN6, TRBV27,
PHLDA3, TUBB4A, ST6GALNAC3, TIPE2, PABPC5, VTCN1, CYSRT1, GPC4, FAM47A, SMPD3, DCTN1, CLEC12B, ENTR1P1, HS3ST3B1, PGLYRP3, ACSL5, PCDHB4, TAGAP, SLC12A7, LEFTY1, TCN2, MMP2, CENPUP2, NIBAN2, CEACAM5,
PNPLA6, RPS15AP36, PADI1, SUPT20HL2, WFDC1, NOTCH1, GPNMB, ACER2, KRT5, RAB25, SLC26A7, SPINT1, ANXA8L1, VSIR, HLA-DPB1, TRBV26, DPYS, KLHL38, SLC67A1, CXCR1, SLC17A6, TRPV6, LCK, OR10Y1P, PCDHB17P,
ACTN1, SPRR1A, HM13, RPSAP70, VN1R85P, ZNF705A, ENG, PLEKHA4, ERGIC3, CHRM1, A4GALT, RPS3AP35, PDCD1, FAM43A, TSPAN7, TMEM71, MMP10, HMGB3P20, FUT4, P2RY2, SNX20, ANXA8, FCMR, CLCN7, CCDC182,
KCTD11, SOCS1, HNF4A, SPTBN1, GAS7, PRB1, PCDHA14, PHETA1, MROH6, HDAC9, TRBV5-4, ITM2A, PELI2, TFAP2A, RORB, MYB, SNX18P9, ACOT7, IGFL2, ORAI1, SYNPO, SLIT3, SKOR1, CIB2, BNIP3P4,
SCARF2, PCDHA1, MYH16, TRIM29, HSD3BP4, ABR, SLC7A4, EPHA2, ANKS1A, AGAP2, FOXD4L3, DTX4, SRPX, TRBV8-2, ATP6V1B1, PTCRA, IRF4, SLC1A3, ANKRD22, CD1A, PCDHB16, RTP4, TLN1, KRT8P50, PHETA2,
ENDOD1, PLN, B4GALT6, DUSP2, SHISAL1, BCL11B, FERMT1, GAPDH, ANKRD30BP1, TNNI2, KCNJ2, PCDHGA11, EIF6, LINGO4, TRIM26BP, GIMAP2, METRN, TNS4, S1PR5, FGF20, VIM, ADRA1D, SERINC2, TRAT1, CD3G,
CD86, GPR19, CENPM, OOSP1P2, INPP5D, LIME1, HMCN1, EN1, CHST4, IFNWP19, MROH9, TARDBPP2, CDH5, SH2D1A, SLC44A2, DSG3, KCNA6, TMEM270, FCER1G, TYR, CADPS, GJB3, GJB2, PSMD2, UGT2B7,
PRYP3, PLTP, SPRR3, CNTNAP3P1, RPL29P23, UQCRC1, DACT1, ELF3, ABCB5, TRBV30, GLDC, ABTB1, CTAGE8, DNER, RAB11B, UNC93B5, CD1E, SERPINB5, OR13A1, SLCO3A1, QSOX1, FOXQ1, KRT17P1, PRSS3, WNT7A,
A2M, AXIN2, ARHGAP9, EPHB2, SMYD1, LY6E, PRSS23, TBC1D16, MUC20P1, COL1A2, RHOH, TRPM8, IGFBP7, TTYH2, PLXNA2, ADAM23, CYP2B7P, MAB21L1, MGAT3, DKK3, IFITM9P, LGALS9B, SDHDP6, PCDH8P1, MCAM,
TSHR, TRBVB, POM121L2, SOD3, TNFRSF21, ARHGAP30, PRR9, LBX1, BFSP2, GPR35, DOCK2, PSD2, BMP4, PLEKHG1, PKNOX2, IHH, TYRO3, RGPD2, LRRC8A, CXCR4, APBB1IP, TRPV2, BEX1, SVIL, MYH7,
AHNAK2, HSF5, RIPK4, PLB1, CEMIP, GNAI2, CD79A, BAIAP2L2, HCG4P8, P2RY10, MMP16, AGPAT1, CHL1, GJB5, RAB19, ARHGAP45, GRHL2, PTPRC, UNC93B4, MXRA5Y, BCL2A1, CHI3L2, IGHVIII-44, AHCYP8, CYB561A3,
LRRC10B, LRP4, INPP5F, SFTPC, PDE1C, OR10H1, TSPAN15, SLC4A9, MS4A8, PRR15, APCDD1, WDR1, CDSN, COL19A1, RASSF5, SERTM1, RALY, OR7E157P, P2RX5, LRRC15, PTPRO, PROS2P, IRX1, LRP10, GPS2P2,
AFAP1L2, PLEKHG6, KIRREL2, TUBA1C, TSPAN1, ADAMTS7P1, ST3GAL4, ALPL, CLDN18, TBC1D4, P2RX6P, HIGD1B, SCARA5, KLK14, FUT2, GPC1, WDR91, PPP2R1A, CRIP1, MGAM2, BCAS3, SLC45A2, CLIP2, GAS2L2, KCNN2,
ALX1, SLC52A3, RPS10P18, KREMEN1, TSSK2, ASCL5, IZUMO1R, FAIM2, OPALIN, KRT13, SSH1, PLCH2, CA10, FOXN1, LY6G6C, TRBV7-3, PCDHA6, LHFPL3, NCLN, LYNX1, IGFBP3, GSN, ATP13A2, TTLL12, LEMD1,
B4GALNT3, PIK3C2G, HTR5A, NMRK2, SNED1, PCDH20, LAMA1, MIA, CDK5R1, GFI1, OR13E1P, CCR12P, GNA15, MATN4, PCDHB2, PLP1, IDI2, SORCS1, ARHGAP27, ASIC2, ZNF98, RBBP8NL, HOMER2P1, NKG7, MYO9B,
ATP5F1AP7, SOX7, IVL, SGCA, SLC52A2, S100Z, CX3CR1, MEOX2, CD8B, CD244, CABLES1, KRTAP4-12, CD96, YWHABP1, SLC35F1, FGF3, FGF6, BANF1P2, IFI16, VSTM2B, SPP1, NELL1, EYA1, CLCA4, CALHM2,
ACAN, KRTAP4-1, OR7E99P, ANKRD55, TMPRSS2, TPPP3, EI24P2, NDN, SLC22A14, SEPHS1P4, SLC6A17, MAMDC2, ACO2, EGR4, MAGEA3, RBPJL, CLTB, TFDP2, OVOL1, IGHV3-33-2, GOLGA2P9, FLI1, SERPINE2, ZNF849P, TAS2R2,
MIEN1, PDGFD, IRF6, SUSD4, FGR, TEX19, ADCY1, MCHR1, GATA4, EEPD1, ALG1L9P, RPL23AP94, GCNT1P4, NKAIN4, OR2S1P, ALDH1A3, FAM3D, ALPP, CD300A, CD3D, HES2, RBM46, MELTF, MYL11, NEUROG2,
RTP2, CPN1, PRSS46P, GLUD2, TMEM176B, APOLD1, GJB6, AQP1, ATOH8, NTN5, MRPL42P4, ENPP2, TBC1D10C, DYNC1I1, GPR142, BNIP3P3, BCAP31, MYD88, MZB1, ZNF697, MAOB, TSPAN8, SLC39A12, LCN2, DYSF,
IFNA20P, RASL12, ACTG1P13, BICDL2, FOXA2, UGT1A9, CD3E, SH3BP1, THBS2, HDAC4, DLL1, PLPP2, KRT19P2, IL1RN, IKZF2, MMP1, CAPN5, PODXL, BAMBI, KLK15, TP63, SEMA3A, GRINA, OTOF, LAPTM5,
PKP1, ILDR2, LTB, TRBV5-8, SPN, NOTCH3, KLF5, GPSM3, POLR2L, CTBP2P4, SEPTIN9, CLDN1, SOWAHB, BMP7, TACSTD2, LIPE, GNPTAB, DUX4L16, ADIRF, BCORP1, IGFBP6, TREM2, VN1R21P, IGKV1OR10-1, PKP3,
EFEMP1, OGDH, MUC5AC, SLCO1B3, CRCT1, CD248, EXOC7P1, NPBWR1, SLA, ARMC9, GPRIN2, KRT7, SLC9A2, CAPN3, PCDH7, NFATC2, ALG1L3P, SIT1, KRTAP21-1, TMIGD2, DTX1, LASP1, TPBGL, KLHL4, LAMB3,
KIAA0040, ANKFN1, KCNH1, BEST3, RGPD3, DPYSL3, FOSL1, ALDH3A1, HAS3, OR2AG2, HTR7, DND1, HLA-U, SFN, OR10T2, CEMP1, TNFRSF14, SULF1, SRMS, LOXL1, TRBV6-5, NFATC1, PRRX1, SLIT1, APEH,
CD48, PEDS1-UBE2V1, FXYD3, GPR20, ZIC1, MVB12B, CMTM7, ZP3RP, PLBD1, LMNA, TUBA4A, SUSD5, LRRC17, SEC14L1, CXCL1, SPTSSB, SHISA4, SEPTIN4, ARAP3, AGR3, RPS5, SEMA7A, PLXNC1, TMEM139, SPON2,
CRTAC1, LGI3, INF2, CDC50B, ATP6V1B2, LRRC4B, CYFIP1, MICALL1, AP2A1, IL4, FGF14, HLA-DMA, TPST2P1, GJB4, NUDT11, JOSD2, NCKAP5, ZNF727, CICP6, TRBJ2-2P, KRT18P12, CAMP, ERBB2, CA8, SSH3,
TEX101, PIWIL1, TSPAN4, SHISA2, EIF5AP3, TMEM109, COL4A1, HNRNPA1P21, DOK7, TRBV28, PCDHB6, SLC26A9, CD70, OR2C1, FER1L6, NT5E, ZNF736P9Y, CD109, DND1P1, LIMS2, PRR15L, KRT27, RIN3, ATP1A3, GNG2,
ZC3H13, OR7E100P, CBY2, EHD4, GNB2, SPARC, ST3GAL6, CTNNA1P1, UGT2B26P, SDC3, TMEM229B, PTN, MAP1LC3A, LAMP5, SLC6A20, GABRA5, E2F2, DAB1, HMGA1P8, ITGBL1, SLC14A1, TRIM47, SLC35A4, PLAAT4, PSAPL1,
DAG1, HTR2C, RAB43, HOXD12, EPHX3, IGSF11, S100A2, MGAT5B, CRIP1P3, GAPDHP33, FLNA, PDP1, HSD17B3, RTP5, ITGA10, BATF, RCSD1, AFF2, UGT1A4, KBTBD11, HABP2, BACE2, GPR141, PPEF1, ARHGAP23P1,
ABCC3, TP53TG3E, LAMA5, GABRG2, PTCHD3P1, SYNGR1, MGAM, RNF175, LBH, B3GNT3, TRBC2, LYPD6, MUC5B, CCR3, BGN, GXYLT1P6, LSM3P2, SPRR2D, KCNK15, RAB34, COLGALT1, EPPK1, ASS1P1, CCND3, WNT1,
PYCARD, CARD16, SNX18P13, SLC24A5, UBE2MP1, TNFSF11, OR7E91P, PDZK1IP1, MAGEA11, ENPP7P2, RENBP, AFAP1L1, NCOR2, GYG2, GIMAP6, FMO3, ANOS1, ODAM, NRROS, OASL, KIAA0930, S100B, GALNT18, PSMD4P1, RPSAP50,
OLIG2, VAT1, FUT3, KRT15, PAG1, ADAMTSL2, C2CD4B, ADORA2BP1, EFNB3, ALKAL1, ALOX5AP, GPR88, BEND3P2, LUM, DOK5, ETV5, TAS2R38, JUP, C1orf116, DMRT2, FBP1, EDIL3, SLAMF9, MYEOV, ARHGDIA,
IFI35, GBA1, AUTS2, TMEM125, SLC16A6, CHST11, GCSAM, CTXN3, MFNG, PTGER2, CYP2S1, RPL18P13, TBC1D21, HLA-DRB1, MDGA2, CYMP, LDHAP2, BUB1B-PAK6, SDC1, ADIG, FSCN1, HSD11B1, GPAA1, HOXD4, DNAJA4,
AQP5, CST9, CDH11, DUOX2, CERKL, MFSD6L, C7orf57, CIAO2AP2, HCG4, LLGL2, GIPC2, VSTM2L, TMEM171, SFRP1, APBA1, IGFL1, ZNF676, TRAF3IP3, PSMB8, CYFIP2, RASAL3, CBX6, POTEB3, PCDHB7, RFLNA,
NELL2, GAST, PACSIN2, ARNT2, GRK2, ZNF423, FLT1, CCL18, PAMR1, MYH14, TSSK1B, TMEM59L, FZD7, CPA4, CCK, CKM, CST2, EPN3, IGHV3-13, OAS2, IL1RAP, SLC6A14, NLRP13, EXOSC4, KRT6A,
CD38, KCNA2, FERMT3, MBP, RHOQ, CD74, LRRN4CL, HRNR, B3GALNT2P1, MLN, ADCK2, GPA33, SPRY4, FZD1, SCNN1B, CPA5, POU2AF1, CR2, ROPN1, DNAH9, DAZ4, SLC16A5, ARHGDIB, KRT14, CLUHP5,
EGFL6, CST4, COL16A1, OSBPL7, RAPGEFL1, CSPG4P5, EFTUD2, GAL3ST3, H3-7, FOXL1, ADRA2B, TSPO, ANKRD20A10P, IGHV3-43, KRT18P61, MAL2, ACTBL2, ADORA2A, KLK11, PRSS33, KCNK9, SPSB4, PSMB11, PLEK2, SLAMF7,
S100A16, HLA-DRB4, CRISPLD1, LRP1B, UGT1A10, TMEM163, OMP, EDAR, FRG2EP, SEMA5A, CAVIN3, AOC1, HLA-DMB, EFHD1, LIMK1, E2F3P1, PDZRN3, HR, ARL14, SPTA1, SLCO2A1, COL9A3, LY75, IGKV1OR2-108, VSTM5,
GPR161, SIGLEC6, MMP17, MUC7, FAT2, SNX18P23, OR7E101P, PRL, COL4A2, GALNT14, AP1M2, HLA-DPA1, FCRLA, CACNA1C, IL36A, CABS1, KL, DUSP4, CGB8, ENTHD1, AADACP1, SPACA3, ILDR1, FAM167B, ARHGAP23,
PSAP, CHID1, IMPDH1, MUC12, TRIM31, TMPRSS11E, NES, KRT18P41, DNAI3, ITGA7, PTBP1P, KDR, ANKRD30B, CKMT1A, GPRC5A, MUC20, CD200, ITK, CRHBP, EPHA1, GGTLC5P, FOXG1, RALYL, CTSE, TBX2,
SNRPCP3, SMO, BCHE, HS6ST1, MALL, IKZF1, ROR2, PRB3, CNKSR2, IFNWP2, ACTL8, CREB3L3, BCO1, GSDMD, LOXL3, LY6H, ARMC6, ANTXRLP1, CHIAP1, ADGRF5, TPTE2P4, CCDC33, GIT1, AGR2, ACAP1,
UBA1, NKX2-2, ARHGEF34P, ESRP1, FNTB, NRARP, OR13J1, SLC6A19, CD247, DAAM2, IFI44, IGSF8, ITIH6, SPACA4, BHLHE23, TBC1D7, MLIP, KRTAP1-1, SMARCA4, SPNS2, MEGF10, CAPN13, ITLN1, CLIC5, SLC44A3,
PAK6, OTOP3, ALS2CL, ASB11, CALHM3, KRT34, CYP4X1, TMEM200A, SALL3, TSPAN2, RORC, SMIM22, TRHDE, RFX4, PTK6, DNAI2, SNX18P8, ASTL, LRRK2, HBEGF, CHPF, ADGRF4, EXTL3, MVP, KRT17P2,
HLA-DQB1, MACC1, SH2B2, RANGAP1, TBC1D10A, TOR4A, FBXL7, NRG1, GIPC1, GPR15, MICAL3, GKN2, HMGB1P41, SPINT2, EVI2A, TGFA, MAP1A, OR14I1, TTC22, SLC35B2, TMEM131L, FA2H, VN1R20P, RPL23AP10, KIAA1755,
GRAP2, DMBT1, HLA-G, NLGN4X, CUBN, ENPP7P11, THBS1, CGB3, RLBP1, OR7E158P, FGFRL1, EYA4, ITPKB, ZIC4, GIMAP7, CCL17, GGT3P, PYCR3, BMS1P13, ACVR1C, LAMA4, SSTR3, POU3F3, PGAM5P1, POSTN,
IRX6, PNPLA2, GLB1L2, TLR9, IDH3G, RHOJ, GAPDHP32, NTMT2, UNC5D, ABLIM3, FXYD2, LRATD2, ZBED2, TRGC2, PLXNB2, ZBTB7C, IGLL1, LY6D, CST5, SLC12A9, IGHV3-15, GAPDHP14, KPNA7, ART3, TUBB,
RNF128, BMP10, CITED1, OR1F1, EVPL, SLCO5A1, ALDH3B2, COL11A1, NETO1, SELL, PLPP4, KRT20, VGLL2, ELFN2, TRIM2, EZR, CAPN14, SFTA2, CCN3, NBL1, FBLN2, TBC1D3F, SLITRK6, CHST2, FOXJ1,
SLC27A3, SPACA5, LPAR1, GAGE12D, ERAP2, SCGB1A1, ADCY7, GPRC5B, LYPD6B, PRF1, TSPOAP1, GRAP, MDFI, MUC4, ARSH, SH3RF2, NUDT19P3, ANO4, EEF1DP4, KCNS3, ME3, OGN, ST14, DUOXA1, IPMKP1,
ANXA10, HLA-DRB5, LYST, ACP5, TBCD, RXRG, CCDC197, GANAB, MYZAP, FAHD2P1, B3GNT7, GOLGA7B, RARRES2P4, AHCY, HPDL, HTR2B, CDX2, SPARCL1, CPNE1, IL24, RASSF10, MYL12AP1, ANKRD1, ADGRL3, TUBB8P7,
GGT8P, BICD1P1, BMF, TRBV12-3, ZP1, NECTIN1, PCDH1, TRARG1, PTCHD3, WNT10A, HID1, ATP2A3, LSR, CDH19, DCLK1, CIR1P2, MLC1, OLFM4, FASLG, GGTLC3, SYNDIG1L, MIA-RAB4B, CTSB, VSIG2, OR7E121P,
ABHD17C, TTC7A, SH3TC1, VDR, GJB1, PLAU, NGFR, SHROOM4, TMEM255A, ATP6V0D1, VENTXP5, NRN1, MCRIP2P1, RHBDF2, TRBV20OR9-2, STK10, IQSEC3P1, DUOXA2, NACAD, HOXD13, MAPRE2, WWTR1, UCN2, SYK, ADGRG1,
SLC35C1, SERINC5, PADI3, CDH3, GRAMD4P7, HTRA1, LHB, ADAMTS15, LYPD3, ASB12, ADGRB2, GDNF, ENTPD6, STRA6, AEBP1, ATP2B3, KRT16P2, KRT18, PFKFB4, DDX3Y, CENPVL3, NPY4R2, POU4F3, TRANK1, G0S2,
CTSA, USP9Y, OR6L1P, QPCT, HLA-DRA, TAGLN2, FRMD5, ADAMTS12, DLX5, DLL3, EPS8L1, TRBV7-2, ZNF648, TMEM265, STAC, HS6ST2, UPK1B, TLR4, ATP1A1, MYOZ2, GSTP1, PCDHB10, BPIFB1, P2RY8, UPP1,
FAM53B, GAGE12C, LGALS3BP, PKM, UBA52, PPP6R1, ACY3, SDCBP2, LPAR5, KCNK4, CXCL5, IGFL1P1, GZMM, SULT2B1, SNTB1, SLC25A22, ZNF672, SGCD, ANKRD65, FRG2B, DPY19L2P5, CD320, TMEM132C, SHROOM2P1, HEY1,
INPP4B, SKAP1, RAB4B, PHLDA1, PCDHGA3, MYO10, PYGB, SP6, THA1P, DPP3, LZTS1, FASN, CRYAB, CD5L, ALOX5, TMCC2, KLF17P2, ICOS, JAKMIP1, TRAF7, CCR8, RIPK3, PCDHB14, CD7, PRSS22,
TIMP3, TXLNGY, ATP6V0A4, TIMP2, QDPR, CPXM2, GPR39, GOLGA5P1, IGHV3-33, RAB7B, TRIM63, CCNI2, ATP5F1AP10, CST7, VILL, BNC2, CLIC3, COX7BP1, CYP4F25P, ADGRA2, AIPL1, TRBV20-1, FOXD3, TMPRSS4, USP17L20,
SLC39A2, IGSF9, TMEM184B, PROKR2, PLXNA1, DMRTC1, GDF15, B3GALT5, BARX1, LOXL2, OACYLP, BSNDP2, UPK3B, PRR7, SLC7A8, SLC37A2, LGR6, PMP2, GZMB, CPA6, TRIB2, NKAIN3, KRT80, POU3F1, LRRIQ4,
KCTD8, SAMD9L, IGSF9B, SCEL, KRT23, IL36R, KRT223P, CTHRC1, DOCK10, BEND4, KCNB2, TOX, ACTG1, WAS, DHX15, SOX8, ACOT12, MSC, CRLF1, SLC44A4, CDH4, APOBEC3B, COPG1, TNC, MUC3A,
CX3CL1, POM121B, PHGR1, PCDHA7, CDH2, MLPH, FIBCD1, SHKBP1, CYP2T3P, STK32A, IGHV3-35, PNMT, CAPN1, DMRTA2, SLC2A3P1, TRGV5P, KLF14, MS4A15, PLEKHA6, TRIM51, TRIM62, PLCD3, OTOL1, MMP28, ITGB6,
A2ML1, ITGA4, GPR153, VAV1, C9, NGF, ZAP70, DSG4, CSPG4, TUBB3, NIPAL4, CMTM5, RNF152P1, SLC28A3, TRPM5, IGLV1-50, HCG4B, PCDHGB5, ZNF444P1, GSTT2, RPS6KA4, USP11, KCNIP3, ARL4C, SHC3,
SUCNR1, ATP12A, KRT17, EPSTI1, PVRIG, TMBIM1, RPL36AP40, ENPP7P4, ELOVL4, PAX3, CORO1A, ESAM, SNRPCP11, IGHV7-34-1, ADAM9, VPS37B, MOGAT2, ASCL4, CACNB1, ANTXRL, KRT8, RPS4Y1, TRAV18, LPCAT2, BDKRB2,
AMIGO2, KCNJ4, ARMS2, NR4A3, SLC25A6P4, PDX1, CCDC187, COL22A1, IL1A, HNF1B, ANGPTL2, GGT2P, KCTD14, CD9, ATP10A, USH1C, IKBKE, TFAP2C, ITGB8, IL1RAPL1, GRHL3, ATP5F1AP8, CD6, ITGA3, SPNS3,
PRRT4, CST1, UNC13D, CRYGC, FYB1, POLR1A, PLOD3, SPRR1B, KRTAP2-3, BHLHE41, PTCHD3P2, MET, MAFIP, BTF3P2, BANF1P4, CA2, IGHV3-41, ADAM8, CLDN7, PCBP3, TNNC1, KCNK17, KCNS1, ASPNAT, PCDHGB7,
FSD1, CTSK, GASK1B, ASB9, ACTN4, RNF225, SNCA, JUNB, MAGEA6, UHRF1, IL7R, CCR1, PCDHA3, MUCL3, IGHV3-42, NKD1, LGALS3, EPHA5, TCF7, MAGEA2, CNRIP1, SLC1A4, CIMAP2, ZNF536, LAMA3,
CD4, FAM86DP, TGM2, PGPEP1L, ARHGAP19-SLIT1, SEPTIN1, EPHA3, PHLDA2, PHB1P4, TNFAIP2, FRG2C, UTY, CDH1, EPHX2, NXF3, AGRN, SNAI2, KRT74, EN2, CXCL6, MGAT1, HNRNPA1P33, MAP1S, RGS1, IL20RA,
KRTCAP3, RNF43, IGHVII-40-1, ESX1, CLRN3, SDR16C5, NOS2P1, RTL9, IGHEP2, LEF1, SH3TC2, APLNR, C1QTNF1, COX5BP6, IGHV4-59, FAM187B2P, CTBP2P6, CARD11, SEMA6A, NDP, TRIM28, SBF1, COL14A1, TMEM132D, THEMIS,
NPNT, ANKRD54, PCDHGC3, SIM2, ACCSL, TSPAN14, PARP10, GALNT3, HAS2, PHF21B, SEMA3F, DCLK3, NPPC, RIN1, OR7E22P, RAG1, MUC6, NTRK2, IL9R, EMP1, ATP4B, PSCA, IGHV4-34, KCNK7, GLUD1P6,
EDNRB, NLGN1, ADH1C, LINGO2, KLK10, FAM120A, ELOVL1, NKX6-1, NRG3, ZBED1P1, FAM86B2, TKTL1, CRYBG2, DACT2, RUNX3, CYP2C18, GPM6B, SH3GL3, IGHV3-19, SELPLG, PLA1A, SLC5A4, HIVEP3, MAL, PLXNB3,
PTHLH, TFF2, ADAM19, SLC7A5P2, GKN1, TAPBPL, TRAC, TMC8, HCLS1, SATB1, SHROOM3, SYNGR2, CHRDL1, PLPPR5, MGLL, RASA4DP, NOXO1, TRIM15, TM4SF18, SLC7A3, C2CD4D, KLF13, PSMB9, ARHGAP42, SLC29A1,
KRTAP19-1, NPY6RP, MGAT5, AQP3, EVA1A, ITPK1, PLAAT2, P2RX7, TRPV4, DEFB134, NLRP3P1, TRIM9, IGHV3-29, CENPVL1, NTF3, MC4R, UBE2U, DDI1, SYTL2, S100A11, PTPRCAP, TNFRSF19, DLEU7, WNT11, LGALS9C,
KCNK2, HS3ST4, GHR, HLA-A, LOXL4, RGPD1, HSPG2, CCR5, IGHV3-74, KRT85, KIAA1671, GRB7, TENM4, PIGR, SLAMF1, JADE2, TGFB2, GPR55, RUFY4, VIPR2, NAV2, FARP2, MXRA5, MYL12BP2, CACNG6,
RIPOR1, OAS3, ZFP57, EIF3C, RPL23AP92, ST6GALNAC2, ECM1, L1CAM, SPOCK1, CLDN23, IRAK3, MPRIP, NUP50, ITLN2, CST6, PLCL1, CHRNA2, NAPRT, KIRREL1, CD82, ETV1, MYO1G, UBTD1, EPS8L3, NCK2,
PTPN7, FADS2B, TYRP1, CYP4F24P, ICAM1, ELOA2, SASH3, MUCL1, SDCBP, TUBA1B, GUCY2GP, COL17A1, MAP4K1, ZPLD1, BOP1, TMT1B, GPR17, ST3GAL5, ISM1, KRT9, UPK3BP1, LPXN, AMIGO3, MAB21L4, COL5A3,
HMGB1P27, TRIM48, KDM5D, NCR2, JAG1, UPK2, OVOL2, TTYH3, TMEM229A, ROPN1B, NDST1, RPS26P49, LFNG, PRMT1, IGHV3-36, KBTBD12, OR7E4P, CBFA2T3, TP73, HSD3B1, AP1S2, SMIM43, CLEC11A, ELMO3, FBXL14,
GNG11, KRT78, RHOD, ASB2, FGF19, ITGAM, PNLIP, PDCL3P5, KCNQ2, FAP, SNX29, DGKZP1, DENND2D, PUF60, CDC25B, HS3ST1, CCR9, HOXD1, IL1R2, JPT1, CNPY3, AHCYP4, TREML2, BUD13P1, SLC4A3,
ITGB5, TUBB4B, PARM1, CEND1, EVPLL, PRSS50, SOX10, GRM5, CHST6, GAPDHP74, STK32B, GCN1, XYLT1, BIRC7, TGFBI, TTC24, KLK7, BSCL2, VPS51, PNLIPRP3, DUX4L51, F2R, PTPRZ1, FLII, BRINP1,
SOX2, OAS1, PLAAT5, IFNL3P1, LAMC2, PHLDB1, DBH, SNX18P26, AIF1, DGKZ, CYP27A1, DUSP6, CT83, MICAL2, CDK2AP2P2, RNASE7, BAIAP2, LCN1P1, FN1, CFTR, MITF, RNF144A, CXCR3, PPP1R1B, CSF2,
MMP8, CD5, MRGPRX4, MAGEL2, TUBA8, PGAP3, RFTN1, ANO1, FAM27D1, NECTIN4, PRKCQ, CYP2A13, CAMK4, RNPEPL1, ALK, PLEKHM1, MYO7B, CBLC, NLRP2B, KRTAP5-6

Gene list: ONS76
